Organism: Rattus norvegicus
Source: Gene Ontology annotations
Aspect: biological process
Evidence codes: IDA direct assay; IEA electronic annotation; IMP mutant phenotype; ISO sequence orthology

Genes annotated directly (5):
- Akap5 (A-kinase anchoring protein 5): involved in, IMP PMID:18701070
- Best3 (bestrophin 3): acts upstream of or within, ISO
- Cnr1 (cannabinoid receptor 1): involved in, IDA PMID:19463903
- Nos1 (nitric oxide synthase 1): involved in, IEA
- Pxk (PX domain containing serine/threonine kinase like): involved in, ISO

Further genes annotated to more specific terms (131):
- Ace (angiotensin I converting enzyme)
- Actn2 (actinin alpha 2)
- Adcyap1 (adenylate cyclase activating polypeptide 1)
- Adra2a (adrenoceptor alpha 2A)
- Agrn (agrin)
- Ahr (aryl hydrocarbon receptor)
- Akt1 (AKT serine/threonine kinase 1)
- Ank3 (ankyrin 3)
- Atf4 (activating transcription factor 4)
- Atp1a2 (ATPase Na+/K+ transporting subunit alpha 2)
- Atp7a (ATPase copper transporting alpha)
- B2m (beta-2 microglobulin)
- Bcl2 (BCL2, apoptosis regulator)
- Bin1 (bridging integrator 1)
- Calca (calcitonin-related polypeptide alpha)
- Calm1 (calmodulin 1)
- Calm2 (calmodulin 2)
- Calm3 (calmodulin 3)
- Camk2d (calcium/calmodulin-dependent protein kinase II delta)
- Casq2 (calsequestrin 2)
- Cav1 (caveolin 1)
- Cav3 (caveolin 3)
- Cbarp (CACN subunit beta associated regulatory protein)
- Cd300a (Cd300a molecule)
- Commd1 (copper metabolism domain containing 1)
- Crbn (cereblon)
- Crhr2 (corticotropin releasing hormone receptor 2)
- Drd3 (dopamine receptor D3)
- Epo (erythropoietin)
- Eppin (epididymal peptidase inhibitor)
- Fbxo11 (F-box protein 11)
- Fcrl5 (Fc receptor-like 5)
- Fgf12 (fibroblast growth factor 12)
- Fkbp1b (FKBP prolyl isomerase 1B)
- Fmr1 (fragile X messenger ribonucleoprotein 1)
- Gabre (gamma-aminobutyric acid type A receptor subunit epsilon)
- Gnao1 (G protein subunit alpha o1)
- Gnaq (G protein subunit alpha q)
- Gsto1 (glutathione S-transferase omega 1)
- Hamp (hepcidin antimicrobial peptide)
- Hcrt (hypocretin neuropeptide precursor)
- Hes1 (hes family bHLH transcription factor 1)
- Hk1 (hexokinase 1)
- Hrc (histidine rich calcium binding protein)
- Hrh3 (histamine receptor H3)
- Hsd3b2 (hydroxy-delta-5-steroid dehydrogenase, 3 beta- and steroid delta-isomerase 2)
- Htr1b (5-hydroxytryptamine receptor 1B)
- Htr2a (5-hydroxytryptamine receptor 2A)
- Htr7 (5-hydroxytryptamine receptor 7)
- Icam1 (intercellular adhesion molecule 1)
- Inpp5k (inositol polyphosphate-5-phosphatase K)
- Iscu (iron-sulfur cluster assembly enzyme)
- Kcna5 (potassium voltage-gated channel subfamily A member 5)
- Kcne1 (potassium voltage-gated channel subfamily E regulatory subunit 1)
- Kcne2 (potassium voltage-gated channel subfamily E regulatory subunit 2)
- Kcne3 (potassium voltage-gated channel subfamily E regulatory subunit 3)
- Kcne5 (potassium voltage-gated channel subfamily E regulatory subunit 5)
- Kcnh2 (potassium voltage-gated channel subfamily H member 2)
- Kel (Kell metallo-endopeptidase (Kell blood group))
- Maob (monoamine oxidase B)
- Mcub (mitochondrial calcium uniporter dominant negative subunit beta)
- Mir101a (microRNA 101a)
- Mir103a1 (microRNA 103a-1)
- Mir103a2 (microRNA 103a-2)
- Mir192 (microRNA 192)
- Mir1a-1 (microRNA 1a-1)
- Mir200c (microRNA 200c)
- Mir208a (microRNA 208a)
- Mir208b (microRNA 208b)
- Mir212 (microRNA 212)
- Mir24-1 (microRNA 24-1)
- Mir24-2 (microRNA 24-2)
- Mir26a1 (microRNA 26a-1)
- Mir29b-3 (microRNA mir-29b-3)
- Mir29b1 (microRNA 29b-1)
- Mir29b2 (microRNA 29b-2)
- Mir30d (microRNA 30d)
- Mir322 (microRNA 322)
- Mir322-2 (microRNA mir-322-2)
- Mir34a (microRNA 34a)
- Mir448 (microRNA 448)
- Mir499a (microRNA 499a)
- Mmp9 (matrix metallopeptidase 9)
- Mrln (myoregulin)
- Mtor (mechanistic target of rapamycin kinase)
- Nedd4 (NEDD4 E3 ubiquitin protein ligase)
- Nedd4l (NEDD4 like E3 ubiquitin protein ligase)
- Nherf1 (NHERF family PDZ scaffold protein 1)
- Nos3 (nitric oxide synthase 3)
- Ntsr1 (neurotensin receptor 1)
- Osr1 (odd-skipped related transcription factor 1)
- Pacsin3 (protein kinase C and casein kinase substrate in neurons 3)
- Pawr (pro-apoptotic WT1 regulator)
- Pcsk9 (proprotein convertase subtilisin/kexin type 9)
- Pik3c2a (phosphatidylinositol-4-phosphate 3-kinase, catalytic subunit type 2 alpha)
- Plcb4 (phospholipase C, beta 4)
- Pln (phospholamban)
- Prkce (protein kinase C, epsilon)
- Ptger3 (prostaglandin E receptor 3)
- Ptgs2 (prostaglandin-endoperoxide synthase 2)
- Ptk2b (protein tyrosine kinase 2 beta)
- Rem1 (RRAD and GEM like GTPase 1)
- Rgs4 (regulator of G-protein signaling 4)
- Semg1 (semenogelin 1)
- Serpine2 (serpin family E member 2)
- Sestd1 (SEC14 and spectrin domain containing 1)
- Slc26a5 (solute carrier family 26 member 5)
- Slc30a1 (solute carrier family 30 member 1)
- Sln (sarcolipin)
- Spink1 (serine peptidase inhibitor, Kazal type 1)
- Stc1 (stanniocalcin 1)
- Stk39 (serine threonine kinase 39)
- Tgfb1 (transforming growth factor, beta 1)
- Tgfb2 (transforming growth factor, beta 2)
- Tmbim6 (transmembrane BAX inhibitor motif containing 6)
- Trdn (triadin)
- Trpv1 (transient receptor potential cation channel, subfamily V, member 1)
- Ubqln1 (ubiquilin 1)
- Ubr3 (ubiquitin protein ligase E3 component n-recognin 3)
- Ucp2 (uncoupling protein 2)
- Usp2 (ubiquitin specific peptidase 2)
- Vdac1 (voltage-dependent anion channel 1)
- Vip (vasoactive intestinal peptide)
- Wnk1 (WNK lysine deficient protein kinase 1)
- Wnk2 (WNK lysine deficient protein kinase 2)
- Wnk3 (WNK lysine deficient protein kinase 3)
- Wnk4 (WNK lysine deficient protein kinase 4)
- Wwp2 (WW domain containing E3 ubiquitin protein ligase 2)
- Ywhae (tyrosine 3-monooxygenase/tryptophan 5-monooxygenase activation protein, epsilon)
- Ywhaq (tyrosine 3-monooxygenase/tryptophan 5-monooxygenase activation protein, theta)
- Zfas1 (ZNFX1 antisense RNA 1)

GO term: negative regulation of monoatomic ion transport
Any process that stops, prevents, or reduces the frequency, rate or extent of the directed movement of charged atoms or small charged molecules into, out of or within a cell, or between cells, by means of some agent such as a transporter or pore.
Identifier: GO:0043271
Synonyms: down regulation of ion transport; down-regulation of ion transport; downregulation of ion transport
Parent terms: is a regulation of monoatomic ion transport; is a negative regulation of transport
Regulates: negatively regulates monoatomic ion transport
Child terms with annotated genes: negative regulation of sodium ion transport (20); negative regulation of serotonin secretion (6); negative regulation of iron ion transport (6); negative regulation of monoatomic ion transmembrane transport (85); negative regulation of potassium ion transport (37); negative regulation of calcium ion transport (65); negative regulation of zinc ion transport (2); negative regulation of monoatomic anion transport (4)
